GO term: regulation of response to salt stress
Species: Pseudomonas aeruginosa PAO1
Database: Gene Ontology annotations
Description: Any process that modulates the frequency, rate or extent of response to salt stress.
Identifier: GO:1901000
Synonyms: regulation of response to ionic osmotic stress; regulation of salinity response
Parent terms: is a regulation of response to osmotic stress
Regulates: regulates response to salt stress
Aspect: biological process
Evidence codes: IMP mutant phenotype

Genes annotated directly (1):
- rpoS (RNA polymerase sigma factor RpoS): involved in, IMP PMID:10383954
